Organism: Mus musculus
Source: DoRothEA, low-confidence levels D and E
Confidence scale: A (highest, curated) to E (lowest, predicted from motifs or co-expression)

Confidence E, positive mode of regulation (676):
Prss53, Apol9a, Tfeb, Uckl1, Pkia, Rab40b, Zfp780b, Pygm, Mrnip, C87977, Rasef, Mboat1, Defa42, Cdan1, Zfp14, Ice2, Scrn3, Blzf1, Gkap1, Nherf4, Slc71a2, Usp21, Rps6ka6, Zfp248, Zfp985,
Zfp534, Kcnf1, Pramel17, Eif2d, Zscan26, Tbc1d2b, Tubgcp6, Zfp979, Mrgbp, Tmem232, Tmed10, Oxsm, Krtap4-7, Map3k4, Dip2a, Piezo2, Pcbd1, Pramel5, Tctn2, Prpsap1, Galnt11, Pik3c2a, E2f5, Tex22, Arg2,
Tmem44, Cog7, Gabarapl2, Ndufaf6, Elapor2, Ca11, Ropn1, Or10a3n, Steep1, Gga2, Kazn, Hbb-y, Il36b, Eif4enif1, Fyco1, Ghr, Itln1, Prrt1, Eno2, Wdr59, Cnnm3, Apom, Lamtor3, Rbm4b, Vps54,
Rad52, Spata21, Cdh7, Odf1, Bltp3b, Mdm4, Or7g25, Mtmr11, Mtrex, Cldn14, Hspa13, Ldb1, Gnrh1, Abca13, Slc39a12, Acvr1, Defa26, Cops7b, Kmt2e, Pramel48, Slc15a1, Apol10b, Mib1, Slc2a5, C87499,
Adig, Hyal4, Rpf2, Dicer1, Cpsf7, Rab44, Acvr2b, Pank4, Zkscan17, Apol11b, Maml1, Acot1, Gabra1, Enah, Rab3gap1, Pkn2, Sh2d1b2, Srsf11, Rhobtb3, Sec22b, Apbb3, Rad54l2, Acbd6, Zfp457, Abca9,
Tmem200c, Col6a6, Zfp944, Kctd10, Ttn, Mib2, Zfp947, N4bp2l1, Sh2d1b1, Zfp981, Zfp763, Ppp2r2a, Wfdc9, Atp8b4, Or10a48, Pm20d2, Acacb, Zfp942, Morf4l2, Lrrc23, Defa31, Agap3, Mrpl38, Defa34, Defa27,
Vav2, Rex2, Usp30, Rad51c, Dhrs9, Defa32, Picalm, Gclc, Krtap3-3, Rnase2b, 1700030K09Rik, Nab2, Pramel55, Zfp820, Prr3, Slc7a2, Defa3, Kif27, Lrch3, Ppt2, Rgs12, Syngr1, Or2l5, Defa17, Ear14,
Guf1, Rftn2, Ptprf, Eral1, Pramel7, Safb2, Slc44a5, Lama1, Defa36, Zfp992, Pramel1, Snrpb2, Slc13a1, Plcb1, Kansl1, Umodl1, Flt1, Focad, Cnnm4, Fbxo42, Hsd17b3, Rft1, Sack1e, Defa20, Ston2,
Plcg1, Zfp991, Apol11a, C2cd3, Rxrg, Zfp738, Rbm5, Tab2, Cxcl5, Zfp82, Zdhhc20, Klrg1, Tubd1, AW554918, Pla2g5, Mon2, Ampd1, Ezh1, Apool, Zfp62, Vgll4, Pitpnm2, Blcap, Anp32a, Cnot10,
Champ1, Lyst, Il16, Lypd8, Wdr44, Mepe, Kitl, Chd1, Rbm19, Thap12, Ppil4, Gadd45gip1, Cnksr2, Mbd3l2, Or7g17, Met, Zfp334, Zfp760, Wrnip1, Rnase2a, Zfp943, Mobp, Hsd17b1, Sclt1, Pdgfrl,
Cyp4b1, Rbm12b2, Krt27, Ppp2r2b, Gabarap, Pdzd2, Zfp984, Nde1, Ing4, Sox12, Snapc3, Zfp383, Atxn2, Rbm4, Mbnl2, Dusp11, Zfp623, Ptgr3, Irak4, Rsrc1, Adam28, Gngt1, Oog1, Wdr64, Syt1,
Armcx1, Pramel39-ps, Acot2, Arl10, Nr4a1, Scamp1, Fam181a, Spin1, Cnot3, Arhgef16, Usp28, Rcor3, Emsy, Ssx2ip, Kctd6, Tiam2, Lgals12, Dhrs7, Rrp8, Pramel14, Zfp322a, Phf21a, Fbxo15, Tet3, Prkar1a,
Smim10l2a, Tmem100, Arl14epl, Acot5, AY761185, Napb, Tspan12, Cpne3, Snrpn, Ercc6, Wdr27, Bcorl1, Tex14, Or10a3m, B4galt3, Trim52, Sart3, Vps29, Igip, Ear6, Zfp993, Pcid2, Trir, Adgrg6, Marchf8,
Dcaf17, Herpud1, Oog2, Slc26a11, Supt20, Defa37, Or13d1, Ednra, Anks3, Fam149b, Slc35e2, Sun1, Ssbp2, Slc26a9, Klc1, Ky, Stam, Pcdha12, Sp8, Polr1e, C2, Tas2r108, Defa30, Tnp2, Epn2,
Or51e1, Defa33, Acd, Syne1, Cdk19, Spag11b, Tyrp1, Zfp986, Max, Zfp945, BC035947, Defa22, Phf1, Chtop, Heatr3, Ccdc30, Tm2d1, Zc3h14, Cep350, Copb2, Eef2, Lrig2, Cbfa2t2, Or10a3b, Rabif,
Arhgap24, Oog3, Zfx, Topors, Usp6nl, Miip, Csrp1, Otogl, Atg16l2, Nrbp1, Il1r2, Slx9, Wdr33, Ank1, Tifab, Loxl1, Abcd4, Acot3, Asb18, Stra6, Tcf4, Rpp40, Dhps, Poldip3, L3mbtl1,
Dido1, Eed, Dctn1, Hp1bp3, BC055324, Defa39, Clk1, Mpzl3, Pramel6, Mphosph8, Zfp978, Cdkn1b, Ap3m2, Rad21, Or10a49, Defa21, Zfp995, Carhsp1, Nme7, Ppp1r3f, Nisch, Mtcp1, Mtrfr, Wdr1, Ttbk2,
Dlc1, BC080695, Ccnc, Pramel12, 3110040N11Rik, Svep1, Rbp4, Slc2a2, Smarca4, Pramel15, Tbc1d20, Ppp6r3, Bcas3, Tnn, Il20ra, Arhgap39, Tspan6, Zcchc8, Eva1a, Zscan18, Zfp990, Plekhg3, Tsc22d1, Faf1, Tshz2,
Defa5, Defa40, Gls, Lins1, Myo5c, Rgl2, Pramel4, Defa43, Mllt6, Dut, Uty, Smchd1, Rgs6, Sqor, Or6c65, Chrdl2, Bcl7a, Lrsam1, Pcnt, Tubb6, Cd19, Pogz, Irf2, Mei4, Rcan1,
Ppp1r10, Trmt10b, Sema4c, Cd83, Zfp987, Nek10, Defa41, Ubr4, Ltbr, Apol10a, Kmt5a, Tnni1, Fyb2, Med17, Tial1, Actbl2, Macf1, Nfrkb, Cntrob, Pramel52-ps, Cyth1, Med12, Or7g34, Zbtb49, Plaat5,
Mef2a, Cdc5l, Ddx31, BC061212, Pramel16, Mto1, Zfp989, Zdhhc14, Plagl1, Plekha8, Hpd, Cfap43, Zfp953, Rbm12b1, Irf3, Slc41a2, Defa35, Krtap5-2, Bsdc1, Oog4, Igsf23, Or10a3, Gaa, Erg, Dock1,
Slc6a11, Slc67a2, Apol9b, Zfp988, Traf1, Phf12, Aldh3a1, Defa2, Zfp595, Garnl3, Pramel13, Nrap, Slc2a13, Prkg2, Prkacb, Ranbp10, Pianp, Tulp3, Mreg, Cdyl, Msl2, Ints4, Pcdha11, Taf5, Ear1,
Treml1, Exoc6, Rasa2, Ryr2, Ephb6, Defa29, Or2at4, Pdcd7, Fbxl20, Ppp2r1a, Defa25, Lysmd1, Fsd2, Tada1, Cmc4, Ppp4r3a, Vwa3b, Adprm, Myo1b, Or7g31, Gabrr1, Zmym5, Prr14, Chd6, Zfp354b,
Mmp10, Or13a1, Inpp5e, Zfp980, Lzts2, Rasgrf2, Pura, Dph7, Itgb7, Cep192, Actrt3, Scaper, Abi2, Rev3l, Defa23, Dph5, Phf2, Psmf1, Rnf44, Atg9b, Tbx15, Oaz2, Ift140, Trp53bp2, Rubcnl,
Tasp1, Cramp1, Ache, Slc26a7, Cfap161, Hinfp, Ap5s1, Fggy, Safb, Ear2, Trmo, Pla2g4f, Slc5a12, Mapk13, Mmp3, Arhgap25, Plppr1, Sybu, Zbtb4, Arl13a, Mpp2, Atxn7l1, Dop1b, D3Ertd751e, Tbx19,
Pramel11, Wdr72, Nmu, Pbx2, Uxs1, Defa24, Lrrc37a, Bbs9, Dvl2, Col11a1, Trak1, Ipp, Lcn8, Pnisr, Krtap3-2, Defa38, Dhrs7b, Mcm9, Mus81, Ear10, R3hdm2, Defa28, Map4k4, Phc1, C87414,
Tut4, Pou6f2, Zmym3, C130073F10Rik, Zfp994, Chrm3, Kansl3, Parp16, Nsd3, Abca5, Clp1, Zfp946, Acyp1, Hrh2, Zfp78, Pcgf5, Tjp2, Sh3bgr, Irag1, Crbn, Zfp790, Phactr2, Zfp692, Shoc1, Fhl5,
Tanc2

Transcription factor: Zfp647 (zinc finger protein 647)
